# hsa-miR-134-5p

Organism: Homo sapiens
Source: ENCORI (starBase), predicted sites supported by Argonaute CLIP-seq

Targets (1050):
THOC2, SYT11, SCD, N4BP2L2, CHPT1, KANK1, ARHGEF12, FAM168B, TRUB1, NKIRAS2, RHOBTB3, HECTD4, SASH1, CDK17, SLC25A42, CCSER2, PTGR3, CREB5, C2orf69, PCSK2, NUCKS1, DNM1, MINDY2, KCNN4, KCTD12,
TACC1, CBFA2T3, ATF3, MTPN, FKBP10, ASIC1, TMEM245, PURB, HOXA13, GUCY1A1, KIF5C, FGF5, GFPT1, ZNF462, CD93, SEPTIN11, TPRG1L, FN1, RETREG3, PPP4C, TMEM9, LPIN2, CTTNBP2NL, SWAP70, INTS2,
PCDH11Y, ARFGEF2, EIF3CL, CD44, GNS, TRIM23, THSD4, AC116366.1, HSPB1, ATP6AP2, PIM2, SMG5, DSTYK, IL1RAP, TRIM44, TMEM64, CACTIN, SH2D1B, UNC45A, CENPB, NIPA1, CHD8, ARPP19, ASH1L, USP24,
HOXB9, ZNF561, ADARB1, CEP85L, ITGB3, LARP4, KIF5A, FOXP4, RNMT, ADIPOR2, JCHAIN, CGGBP1, WDR77, ARHGDIB, NSG2, PJA2, GNB1, DCTN5, TTLL4, IGSF3, TULP4, ABLIM1, WASL, CEP15, GPATCH2,
ABL1, NR2C2, PMAIP1, HIPK2, YTHDC1, BCL7A, CD46, TCFL5, COMMD4, ACOT7, SLC15A4, M6PR, SEC16A, FAM8A1, CYB561, ZNF3, ATP1B1, MAP4K3, GOLM1, ARHGEF28, SLC30A4, C19orf25, BRPF3, MME, PRXL2A,
SSR3, GPD1L, LYPD6, CREB1, CDKL2, MPHOSPH6, NUSAP1, MSANTD3, GNE, ZNF627, UBP1, CLCN5, C1orf115, SLAIN1, RNF8, RIMS1, ITGB8, EIF1AD, GSE1, H6PD, USP36, USF3, SLC25A23, MS4A1, COX8A,
CHL1, ANLN, SYDE1, TM4SF1, SOAT1, F3, DUS2, MGA, GOLGA3, TAOK2, TRIQK, PLEKHH1, WASF2, POLR1A, ERLIN2, H3C2, LY75, NUDT21, NMNAT2, TFPI2, CLDN1, KMT2D, TSC22D1, CRABP2, SRSF8,
SHPK, ZSWIM4, SMARCE1, SPTLC2, IGF1R, CASP10, JARID2, KRR1, BLTP1, MMRN1, RHBDD2, PAPOLA, YAP1, DCP2, RAD51C, PGM2L1, RETSAT, SIK2, GDE1, MCFD2, CADM1, HSP90AA1, FNBP1, LRRC1, DSG2,
EHD1, NEK7, KCTD21, MFN2, MAPRE2, DCAF7, TBC1D5, ITGA6, ZNF618, CLIC4, EDEM1, HIPK1, SH3PXD2A, TATDN2, KIAA0040, ISCU, ARV1, RNF34, SPRY4, FNBP1L, ONECUT2, KCMF1, CECR2, WDR1, EPSTI1,
PCDHGA6, TNFAIP1, SRSF9, ADCY1, ZNF148, S1PR2, CDKN1B, SMURF2, LDLR, HDLBP, DIPK2B, PANX1, HNRNPA3, ADAM15, B4GALT6, QKI, SHC1, P2RX4, TIRAP, MFAP3L, EIF4H, DDOST, PDCD7, CTNNA1, CREB3L2,
KPNA3, CPTP, RND3, PPARA, KDM5A, SREBF2, EEA1, KMT5B, STAU2, PIK3C2A, ZCCHC2, BLTP3A, PPIL2, FOXK1, DESI2, BACH1, PLEKHA8, SMAD5, NCBP3, LATS1, TRAPPC10, CREBZF, CETN3, STK40, RIOK1,
KIAA0825, C1orf159, MRFAP1, BCAS3, HMGA1, POLR1F, RPA1, ICMT, VMA21, BTRC, FMNL3, NCAPG, PCDHGA3, FAXC, AHCYL1, ZNF625, PCDH9, CLK4, PDLIM5, ARRDC4, PHLDA2, NT5DC1, SLC1A4, PRDM1, CRKL,
MED20, ABCA1, CALM1, BIRC6, RNF103, SBF2, COPA, POP1, PPP2R5E, FRMPD4, MBTD1, ASAH1, SERPINE1, UBXN7, MMP2, PCSK1, GOPC, CCDC6, ADAM19, ZNF512B, RGP1, LYST, SLC2A13, TMF1, CD83,
AC087721.2, RPGR, PIK3R3, VEGFA, SIAH1, WIPF1, BARX2, RIF1, CCDC137, WDR7, ZNF746, MCL1, STX2, NOTCH2, REV3L, NEMP1, TSPAN6, SLFN5, CASC3, SHISAL1, NCS1, SRSF1, PRMT2IP, UCN2, KDM2A,
BET1L, LUZP1, CLTC, ITPRIPL2, RHBDF1, CASP2, MFN1, CPS1, PDE4B, POLR2H, IDH3A, AHI1, PAWR, ZNF385A, SPRYD3, TANC1, SNRPN, PTP4A1, H2AZ2, TMEM250, MED21, SGMS1, CLN6, GORASP1, NACC1,
IGFBP5, RPL27A, CANT1, NSD1, CHD3, C5orf24, TGFBR1, GABRB2, CUL5, WTIP, KCTD10, PCDHGB1, LAMTOR1, SRRM4, CDS2, GNG12, EIF3H, KIF5B, SRSF2, PPP1R7, BAZ2A, BOD1L1, GMEB2, LRRC58, KIAA1549,
DKK3, PCDHGA9, SH3GLB2, TMEM254, NAV1, HGSNAT, GTSE1, ACBD3, KIF23, ZC3HAV1, RASSF2, IKZF4, FYTTD1, NEBL, CAND1, RPRD1A, CCDC93, COL12A1, SEL1L, PIKFYVE, EPG5, MRPL58, VGLL4, PLIN5, RHOA,
CTDSPL, CCDC117, OSMR, SERINC1, CCDC88A, SOD2, ADCY9, BCL11A, SDF4, ZMAT2, GSK3B, SULF1, STON1, PPA1, DYRK1A, CAAP1, RAD51AP1, ETF1, MTMR2, PRXL2C, SLC25A40, PLAT, CHML, TBK1, TMEM230,
KDELR2, ANKRD50, CEP44, VAPB, GOLM2, DDIAS, ARHGAP1, MYL9, PCDHGA4, CCNE2, YOD1, RHOQ, PCDHGB7, DNAJC24, BLOC1S6, PATL1, FAM91A1, PAPSS1, FAR2, TNS4, ALDH18A1, KIF3B, BCL2, SLC38A1, PCSK6,
ZKSCAN1, CCL22, USP31, INTS6L, PCDHGC4, RBM19, OGT, COL2A1, TEAD1, BHMT2, EIF3F, EHD2, ZMIZ1, DENND5B, CMPK1, AK5, CD109, SSH1, TENT2, SGPL1, FNIP1, STAT5B, TP53INP1, PTBP1, CD2AP,
NRP1, TMEM123, ZNFX1, GNPDA1, WDR37, MIEF1, UBL3, ARHGAP35, BAALC, ERGIC1, COX10, PTAR1, ARID5B, CSRNP3, EIF4E3, ZFC3H1, SLC35A4, IRAK1, EXOSC3, EAF1, AGAP1, DPY19L4, PCDHGA7, AKAP11, ARMCX2,
PHF8, ARL8B, BICRA, DHX40, DARS2, C5orf22, B3GALT6, UBE2Z, EXTL3, TMEM184B, GTF3C1, BAG2, NECAP1, ROR1, CLSTN2, B3GALNT1, PCDHGB2, CSNK1E, TSPYL1, PPP1R12A, NDUFS1, PCDHGA10, ASIC2, DTD2, NELFCD,
ABHD6, NFYA, ZDHHC17, CCDC88C, NDOR1, SLC22A23, TMCO6, PDGFB, VPS37C, CLCN7, NREP, TNRC6B, LPP, ZNF805, TMEM248, RAB11FIP5, ZNF655, KLHL3, CNOT6, ZKSCAN5, IPO9, GNAO1, FOXG1, EIF4B, RCC2,
ATF2, ELF4, PCDHGB3, JMJD1C, FBXL18, NUP98, NDUFA5, RAB3C, BSG, NRIP1, L2HGDH, SLIT3, CHRNB2, AC073508.2, RBBP5, FNDC4, CYB5R3, SLC30A7, ATP13A3, BTG2, GABRA4, SUSD6, CTHRC1, PGAM5, MARS1,
FAM53B, WDR6, DAZAP1, ABHD2, LPGAT1, CDKN2A, RAB5C, TXNL1, MEIS2, PCGF3, ZNF608, RAN, ZMYND11, PTPRU, NAP1L2, MMP3, OTULIN, SERTAD2, PEAK1, SLC25A5, MYBL1, MLLT11, ESAM, PROSER3, RAD9A,
FOXN3, ANKRD11, SBDS, MRS2, SH2B3, TSC22D2, STOM, MSN, C6orf120, TBC1D2B, USP22, GMFB, LUC7L3, ANKH, RNF40, MGLL, ZBTB14, HIC2, XIAP, CD53, OXA1L, FYCO1, ITGB1, ZNF704, SLC16A7,
ZBTB4, EGR3, LAPTM5, EIF3C, ACOX1, MED13L, TMX3, CDK5R1, UBA6, RMND5A, CBX6, BTAF1, DDX19A, IPMK, SYNM, EPB41, HSPG2, YTHDF1, XRCC5, NBN, LOX, MKNK2, PLEKHA1, VSTM2A, SLC71A2,
MAP3K2, BHLHE40, B4GALT2, PISD, SDCBP, DUSP16, LMLN, TJAP1, CHMP1A, SEMA6B, ARHGAP19, PCDHGB6, CACUL1, MFGE8, RAPGEF5, TMEM97, PCDHGC3, MAPK1, PLD1, CHD2, TOMM7, RNF111, AEBP2, ANKRD52, TGM2,
NSD2, PGM3, UBR1, REEP5, HNRNPLL, CNOT1, SEC62, BLMH, HNRNPU, CUTC, CRY1, SUMO3, HIF1A, UQCR11, SLC6A6, GHITM, WWC1, NUMB, SF3B1, MAP4K4, PSIP1, ZNF84, ZBTB7A, YY1, CDCA3,
ZNF268, NRDC, VPS37B, MAZ, TMEM50A, NDFIP2, SFXN1, LEPROT, HAS3, MYO19, C11orf58, CLDN12, KCTD5, PPP2R3A, PCDHGA1, TSPAN9, FOXN2, PCDHGB4, STX16, CBX1, SELENOI, EFCAB14, HSPA12A, MKLN1, TBC1D4,
RNF168, MRPL44, COLGALT1, CHMP7, CRTC3, MBTPS1, PGP, GRHL1, AJUBA, SCAMP1, BCAT1, CELF1, NPHP3, SLC17A7, BRD3, SPPL2A, FRS2, PRRC1, ASAP2, BPNT2, CCND1, MPDZ, TMEM106B, DGKE, PSD3,
ATAD2, FOXRED2, MAPK14, BCL2L11, MAT2A, SLC1A2, DCAF10, TAOK1, AEN, F8A3, ETS1, DPYSL2, NAB2, DHTKD1, SAMD10, PRLR, LOXL2, ZFPM2, SPTAN1, SETD5, CDR2L, CALCOCO2, EZR, ZNF343, CDC50B,
ZNF10, SRSF6, PLP2, IGFBP4, FAF2, CBFB, CYB561D1, IL13RA1, ZNF672, FZD5, CDK13, PRDM13, DLST, PANK3, FHIP2B, RFC1, CDKN2B, KLC2, MAP1B, ACAP2, TAGLN2, CYTH3, GREM1, CAMSAP2, FGFRL1,
ART3, MEAF6, FGFBP3, NOL6, DSC2, FNDC3B, GNL3L, AL135905.2, PCDHGC5, PODXL, SLC25A44, AP2B1, GINS1, DAP, XPO4, TRDN, RRAS2, ZDHHC9, TNS3, PRKAA2, WDR82, PCDHGA5, SLC41A1, TNPO1, UBE2W,
TMED10, FLT1, ZNF26, DOCK5, KAZN, GPSM1, GRPEL2, TMEM9B, RIN2, GOLPH3, PAG1, HEG1, TMEM109, MPZL1, BICD2, RPL15, CDIN1, CNNM1, MPHOSPH8, FOXK2, HCFC1, TMEM259, RO60, RASA2, MAP2K7,
PCDHGA11, FIP1L1, AVPR1A, KMT2C, MPC1, FST, RFK, DLD, LRIG2, ZXDA, USP37, RAD50, PXDN, PSMA7, TMEM68, ABL2, YPEL3, YIPF6, PCDHGA8, TMTC3, KRAS, CMTM6, PCDH11X, MTSS2, SMARCAD1,
SESN3, LMO4, VDAC2, SMU1, MRPS27, NIBAN2, MBNL1, PFKFB4, SEPTIN7, NRBF2, MARK3, DIMT1, ZNF664, UHRF2, SEPTIN10, ITGA3, RALBP1, SEC11A, UBE2N, RBFOX2, ELP2, NHSL3, ATG12, LSS, GLUD1,
ARPC4, SECISBP2L, RAD18, DCBLD2, LUC7L, PRKAA1, GRAMD4, USP13, DPM2, ST7, FAM169A, CAV2, NFAT5, MLXIP, TOX, ARSB, PCDHGB5, SFRP1, ZNF106, PALM2AKAP2, KAT7, ARMC8, FNBP4, PXN, PCDHGA12,
ARID4B, RAPGEF2, DST, KDM6A, CDC42BPA, ADAR, PUM2, POPDC1, SURF4, MTHFD1L, VCL, CELF2, ZNF124, PTOV1, CENPF, CMIP, MAST3, RPS6KA3, MANBAL, RBSN, SHANK3, WDFY1, CPNE3, EIF3J, RASGRP3,
FOXO3, DENND1B, KIRREL1, NFE2L2, ZDHHC21, TRPV1, ARF1, TCF12, ACBD5, UHMK1, IQSEC1, PCDHGA2, ZNF503, SAE1, SLC3A2, CACFD1, MED13, B3GLCT, TMEM181, NCOA2, RAB21, NT5E, DNAJC5, ZMYND8, ACVR2B,
GNA12, PLAGL2, COL4A6, GRIA1, HS3ST3B1, IPO8, CHIC1, CRIM1, PKP3, MRPL3, PAN3, FKRP, NRCAM, C19orf53, CAPNS1, OCRL, LDHA, EEF1AKMT3, THAP6, MMP16, YWHAZ, PARP1, TSKU, ID1, H4C14,
KIFC2, STMN3, ZNF507, NUDT5, IRF2BP2, EEF2K, ANKFY1, PEG10, TBL1X, TXNIP, PTPN4, LPCAT1, PAFAH1B1, VPS13D, ZNF783, ST8SIA4, HYCC1, PRICKLE2, HIPK3, HOOK3, SURF6, RHOU, PPP1R12B, RRM2, MLLT10
